Organism: Homo sapiens
Source: miEAA, miRPathDB Reactome mature

microRNAs (2):
hsa-miR-125b-5p hsa-miR-126-3p

microRNA set: Interleukin receptor SHC signaling
